Organism: Homo sapiens
Source: Orphanet rare diseases and associated genes

Associated genes (1):
- NLRP3 (NLR family pyrin domain containing 3): disease-causing germline mutation(s), PMID:36275641

Disease: Keratitis fugax hereditaria
A rare ophthalmic disorder characterized by periodic inflammatory attacks of the cornea manifesting as unilateral ocular pain, conjunctival hyperemia, photophobia and epiphora lasting for 1 to 3 days, followed by blurred vision for several weeks.
Identifier: ORPHA:647815
Parent terms: is a NLRP3-associated autoinflammatory disease; is a Rare disorder involving multiple structures of the eye
